Mature dendritic cell, Peripheral blood
Homo sapiens, CellMarker 2.0

Cell Ontology: CL:0000841
Papers: Integrating single-cell sequencing data with GWAS summary statistics reveals CD16+monocytes and memory CD8+T cells involved in severe COVID-19. Genome medicine 2022 (PMID 35172892)
Tissue: Peripheral blood
Condition: normal

Marker genes (2):
- CD14 (CD14 molecule): experiment (PMID 35172892)
- CD1C (CD1c molecule): experiment (PMID 35172892)
